Organism: Rattus norvegicus
Source: Rat Genome Database disease ontology annotations
Evidence codes: ISO sequence orthology

Genes annotated directly (1):
- Erlin2 (ER lipid raft associated 2): ISO from OMIM; ISO from ClinVar PMID:25741868

Disease: hereditary spastic paraplegia 18B
A hereditary spastic paraplegia 18 that has material basis in homozygous mutation in the ERLIN2 gene on chromosome 8p11.
Identifier: DOID:0070641
Synonyms: autosomal recessive spastic paraplegia 18; autosomal recessive spastic paraplegia 18B; autosomal recessive spastic paraplegia type 18; IDMDC; intellectual disability, motor dysfunction, and joint contractures; spastic paraplegia 18B
Parent terms: is a autosomal recessive disease; is a hereditary spastic paraplegia 18
